# Thomsen disease

Organism: Drosophila melanogaster
Source: Alliance of Genome Resources disease annotations
Evidence codes: IEA electronic annotation

A myotonia congenita that is characterized by muscle stiffness and an inability of the muscle to relax after voluntary contraction and that has material basis in heterozygous mutation in the gene encoding skeletal muscle chloride channel-1 (CLCN1) on chromosome 7q34.

Associated genes (1):
- ClC-a (Chloride channel-a): implicated via orthology, IEA based on CLCN1 (Hsa)

Identifier: DOID:0081336
Synonyms: congenital myotonia, autosomal dominant form; generalized myotonia of Thomsen; Myotonia Congenita, Autosomal Dominant; THD; Thomsen's Disease; Thomsen Generalized Myotonia
Parent terms: is a autosomal dominant disease; is a myotonia congenita
